Glanzmann thrombasthenia
Homo sapiens, Orphanet rare diseases and associated genes

Glanzmann thrombasthenia (GT) is a bleeding syndrome characterized by spontaneous mucocutaneous bleeding and an exaggerated response to trauma due to a constitutional thrombocytopenia.

Identifier: ORPHA:849
Parent terms: is a Rare hemorrhagic disorder due to a qualitative platelet defect

Associated genes (2):
- ITGA2B (integrin subunit alpha 2b): disease-causing germline mutation(s), PMID:21917754
- ITGB3 (integrin subunit beta 3): disease-causing germline mutation(s), PMID:21917754
